# RUVBL1-AS1

Organism: Homo sapiens
Source: Enrichr library lncHUB lncRNA Co-Expression
Set type: genes whose expression correlates most with the named gene across public RNA-seq samples
Resource: https://amp.pharm.mssm.edu/lnchub/

Genes (100):
ADGRE2, AGO3, AGO4, ANKRD36, ANKRD36B, ANKRD61, ARID1B, ARL17A, ARL17B, ATAD5, ATG16L2, ATP8B4, BIRC6, BPTF, BTBD18, CCDC200, CNTRL, CSF3R, DNAH1, EBLN2, FAM186B, GCNT7, GOLGA8O, GOLGA8Q, GOLGA8R,
GPATCH2L, HELB, HELZ, HMBOX1, INO80D, KANSL1, KMT2A, KMT2D, LINGO3, LRRC37A, LRRC37A2, MGA, MPHOSPH9, MYCBP2, NFE2, NKTR, NPIPB5, NPIPB8, NPIPB9, NUTM2G, OCLM, OGT, P2RY8, PHIP, PIKFYVE,
POU2F1, PROX2, PRSS57, RAB44, RBM15, RBM33, RC3H1, RFX7, RGL4, RPAP2, RREB1, RSKR, SHPRH, SLC35E2A, SLFNL1, SMG1, SON, SPDYE1, SPDYE16, SPDYE2, SPDYE21, SPDYE2B, SPDYE3, SPDYE5, SPDYE6,
SPDYE8, SPDYE9, SPN, SRRM2, TET2, TEX52, TMPPE, TNRC6B, TSSK3, TSSK4, TUT4, UBR4, USF3, ZMYM6, ZNF169, ZNF221, ZNF236, ZNF445, ZNF460, ZNF609, ZNF70, ZNF8, ZNF808, ZNF81, ZNF852
